# quinagolide

Organism: Rattus norvegicus
Source: DrugCentral

Targets (20):
- Adra1a (adrenoceptor alpha 1A): pIC50 5.22; gpcr
- Adra1b (adrenoceptor alpha 1B): pIC50 5.22; gpcr
- Adra1d (adrenoceptor alpha 1D): pIC50 5.22; gpcr
- Adra2a (adrenoceptor alpha 2A): pIC50 5.25; gpcr
- Adra2b (adrenoceptor alpha 2B): pIC50 5.25; gpcr
- Adra2c (adrenoceptor alpha 2C): pIC50 5.25; gpcr
- Htr1a (5-hydroxytryptamine receptor 1A): pIC50 5.64; gpcr
- Htr1b (5-hydroxytryptamine receptor 1B): pIC50 5.64; gpcr
- Htr1d (5-hydroxytryptamine receptor 1D): pIC50 5.64; gpcr
- Htr1f (5-hydroxytryptamine receptor 1F): pIC50 5.64; gpcr
- Htr2a (5-hydroxytryptamine receptor 2A): pIC50 5.64; gpcr
- Htr2b (5-hydroxytryptamine receptor 2B): pIC50 5.64; gpcr
- Htr2c (5-hydroxytryptamine receptor 2C): pIC50 5.64; gpcr
- Htr3a (5-hydroxytryptamine receptor 3A): pIC50 5.64; gpcr
- Htr3b (5-hydroxytryptamine receptor 3B): pIC50 5.64; gpcr
- Htr4 (5-hydroxytryptamine receptor 4): pIC50 5.64; gpcr
- Htr5a (5-hydroxytryptamine receptor 5A): pIC50 5.64; gpcr
- Htr5b (5-hydroxytryptamine (serotonin) receptor 5B): pIC50 5.64; gpcr
- Htr6 (5-hydroxytryptamine receptor 6): pIC50 5.64; gpcr
- Htr7 (5-hydroxytryptamine receptor 7): pIC50 5.64; gpcr
